Semliki Forest virus: curated Gene Ontology annotations
Source: UniProt-GOA
Evidence codes: EXP inferred from experiment; IDA direct assay; IMP mutant phenotype; ISS sequence or structural similarity

host cell Golgi apparatus (cellular component, GO:0044177)
- P03315 (Structural polyprotein): located in, ISS

host cell cytoplasm (cellular component, GO:0030430)
- P03315: located in, ISS
- P0DJZ6 (Frameshifted structural polyprotein): located in, ISS
- P08411 (Polyprotein P1234): located in, EXP PMID:8610462

host cell cytoplasmic vesicle membrane (cellular component, GO:0044162)
- P08411: located in, ISS

host cell endoplasmic reticulum (cellular component, GO:0044165)
- P03315: located in, ISS

host cell endosome (cellular component, GO:0044174)
- P03315: part of, IDA PMID:1370493

host cell nucleus (cellular component, GO:0042025)
- P03315: located in, ISS
- P0DJZ6: located in, ISS
- P08411: located in, EXP PMID:1386484; located in, EXP PMID:8610462; located in, EXP PMID:17652399

host cell plasma membrane (cellular component, GO:0020002)
- P03315: located in, ISS
- P0DJZ6: located in, ISS
- P08411: located in, EXP PMID:17554031; located in, EXP PMID:7747433

virion membrane (cellular component, GO:0055036)
- P03315: located in, ISS

ATP hydrolysis activity (molecular function, GO:0016887)
- P08411: enables, EXP PMID:10217401

mRNA 5'-triphosphate monophosphatase activity (molecular function, GO:0140818)
- P08411: enables, EXP PMID:10748213

poly(A) RNA polymerase activity (molecular function, GO:1990817)
- P08411: enables, ISS

ribonucleoside triphosphate phosphatase activity (molecular function, GO:0017111)
- P08411: enables, EXP PMID:8057461

small molecule binding (molecular function, GO:0036094)
- P03315: enables, EXP PMID:18177892

symbiont-mediated suppression of host toll-like receptor signaling pathway (biological process, GO:0039722)
- P03315: involved in, ISS
- P0DJZ6: involved in, ISS

virion assembly (biological process, GO:0019068)
- P03315: involved in, IMP PMID:2200886
